Organism: Homo sapiens
Source: LncTarD

Positively regulated targets (2):
- CDK1 (cyclin dependent kinase 1): Ovarian epithelial carcinoma, ceRNA(miR-490-3p), cell proliferation(+); PMID 32414422
- TONSL (tonsoku like, DNA repair protein): Gastric cancer, transcriptional regulation, cell proliferation(+);cell migration(+);cell invasion(+);tumorigenesis(+); PMID 31158361

Negatively regulated targets (1):
- MIR197 (microRNA 197): Coronary artery disease, sponge, cell migration(-);apoptosis process(+); PMID 33662410

Regulator (lncRNA or gene): TONSL-AS1 (TONSL antisense RNA 1)
